carnitine transport
Aspergillus nidulans FGSC A4, Gene Ontology annotations

The directed movement of carnitine into, out of or within a cell, or between cells, by means of some agent such as a transporter or pore. Carnitine is a compound that participates in the transfer of acyl groups across the inner mitochondrial membrane.

Identifier: GO:0015879
Synonyms: vitamin Bt transport
Parent terms: is a amino-acid betaine transport
Child terms with annotated genes: carnitine transmembrane transport (1)
Aspect: biological process
Evidence codes: IDA direct assay

Genes annotated directly (1):
- ANIA_05356 (carnitine:acyl carnitine antiporter): acts upstream of or within, IDA PMID:12892634
